PFOCR Pathway Figure Associations 2024
Organism: Homo sapiens
Source: Harmonizome
Sets of genes/proteins extracted from pathway figures in research publications using optical character recognition, updated for 2024

PMC11205484__F2: CCR2, COCH, HP, LGR6, TREM2
  Biosynthetic Pathways of Protectins and Maresins in Macrophages and MaR-2 in Brown Adipose Tissue Activation (Pathway Figure Optical Character Recognition, )
PMC1860011__F2: FOS, ICAM1, JUN, VCAM1
  PPARG as a new therapeutic target in inflammatory bowel diseases (Pathway Figure Optical Character Recognition, )
PMC2526691__F2: CA1
  Focal adhesion pathway interaction map (Pathway Figure Optical Character Recognition, )
PMC2147077__F4: FH, IDI1, KLHL27, TES
  A High Quality Draft Consensus Sequence of the Genome of a Heterozygous Grapevine Variety. (Pathway Figure Optical Character Recognition, )
PMC2133187__F8: APC, CTNNB1
  A proposed functional role for PKC BII in colon carcinogenesis (Pathway Figure Optical Character Recognition, )
PMC2921082__F1: IRS1, IRS2, MTOR, TSC1, TSC2
  Adenosine monophosphate-activated protein kinase pathway in hepatic fuel metabolism (Pathway Figure Optical Character Recognition, )
PMC10874582__F2: AGO2, AGO3, DICER1, DROSHA, MYD88
  Immune-related signalling pathways in mosquitos (Pathway Figure Optical Character Recognition, )
PMC2694829__F6: CA1, LAT, NEK7
  HIV-1 TAT T cell receptor signaling pathway (Pathway Figure Optical Character Recognition, )
PMC10311568__F2: CDK2, CTNNB1, ESRRG, PTEN
  Research progress of sophoridine’s pharmacological activities and its molecular mechanism: an updated review (Pathway Figure Optical Character Recognition, )
PMC10943832__F2: AFMID, CYP2E1, HAAO, KYNU
  Metabolic pathway of tryptophan (Trp) (Pathway Figure Optical Character Recognition, )
PMC2886982__F3: CIDEA, FAS, LPL, MAP4K4
  Adipocyte dysfunctions linking obesity to insulin resistance and type 2 diabetes (Pathway Figure Optical Character Recognition, )
PMC10530945__F1: CGAS, IRF3, TNF
  Remodeling of Tumor Microenvironment by Nanozyme Combined cGAS–STING Signaling Pathway Agonist for Enhancing Cancer Immunotherapy (Pathway Figure Optical Character Recognition, )
PMC10912471__F1: FHL1, JAG1, JAG2, RBPJ
  Notch signaling pathway (Pathway Figure Optical Character Recognition, )
PMC10454639__F11: CAST, CAT, FER
  Regulatory pathway map of roots suffering Mn poisoning in soybean (Pathway Figure Optical Character Recognition, )
PMC10909982__F5: APC, CCND1, CTNNB1
  Wnt/Beta-catenin signaling pathway potentially contributes to PTC progress (Pathway Figure Optical Character Recognition, )
PMC10938139__F2: APC, CTNNB1, LEF1
  Research progress of periostin and osteoporosis (Pathway Figure Optical Character Recognition, )
PMC3076924__F4: ATF4, ATF6, EIF2A, SOD1, TRAF2, XBP1
  Targeting ligand-operated chaperone sigma-1 receptors in the treatment of neuropsychiatric disorders (Pathway Figure Optical Character Recognition, )
PMC2670967__F2: BHMT, GNMT, MTHFR
  Schematic (simplified) representation of enzymatic and metabolite components of the liver methionine metabolic pathway, and the influence of ethanol consumption (Pathway Figure Optical Character Recognition, )
PMC1169236__F2: ODC1, SMS, SRM
  Metabolic reconstructions of the polyamine pathway based upon pam and sam analyses of poor-prognosis human NE tumors (Pathway Figure Optical Character Recognition, )
PMC10498433__F8: CCL3, G6PD, HCAR1, HK2, MMP3, NOX4
  Lactate-induced oxidative stress (Pathway Figure Optical Character Recognition, )
PMC10556370__F3: APOE, APP, BACE1, SIRT1
  Mechanisms underlying TAX-mediated neuroprotection against AD or CAA (Pathway Figure Optical Character Recognition, )
PMC10341274__F2: AGRP, ARC, GHSR, LEPR, POMC
  Contrasting roles of AGRP and POMC neurons in glucose and lipid homeostasis (Pathway Figure Optical Character Recognition, )
PMC10560454__F1: ACAN, COL2A1, MTOR, RHOA, SOX9
  tFNAs improve hUMSC chondrogenic potential through the regulation of the PI3K/AKT pathway (Pathway Figure Optical Character Recognition, )
PMC10505339__F4: SMAD1, SMAD4, SMAD5, SMAD6, SMAD7
  BMP signalling pathway (Pathway Figure Optical Character Recognition, )
PMC1287678__F9: ECSIT, IRAK4, LBP, TOLLIP, TRAF6
  Putative signaling pathway of the evolutionarily conserved Toll/NFKB pathway utilizing the E (Pathway Figure Optical Character Recognition, )
PMC10963420__F1: EIF2A, LCN2, NFKBIA, NGFR, NOX4
  Mechanism of astrocyte regulation of Lcn-2 (Pathway Figure Optical Character Recognition, )
PMC3221733__F3: CDK2, CDK4, EGFR, EIF4E, MYC, RICTOR
  Drosophila melanogaster as a model system for human brain cancers (Pathway Figure Optical Character Recognition, )
PMC10857877__F6: CXCL10, NOTCH1, RND3
  RND3 induction and interaction with TLR4 and IFNG receptor signaling in activated proinflammatory macrophages (Pathway Figure Optical Character Recognition, )
PMC2563957__F1: C2, MT-CO1, MT-CO2
  Phospholipase A2 (PLA2) catalyzes phosphatidylcholine into AA in response to agonist stimulation of a G-protein–coupled cell surface receptor (Pathway Figure Optical Character Recognition, )
PMC1991338__F1: CIT, CS, MAL
  ZIP1 expression and zinc accumulation in the pathway and bioenergetics of citrate production and citrate oxidation in normal versus malignant prostate cells (Pathway Figure Optical Character Recognition, )
